# early viral transcription

Organism: Bos taurus
Source: Gene Ontology annotations
Aspect: biological process
Evidence codes: IEA electronic annotation

The first phase of viral transcription that occurs after entry of the virus into the host cell, but prior to viral genome replication. It involves the transcription of genes for non-structural proteins, and for lytic viruses, the early gene products are involved in establishing control over the host cell.

Genes annotated directly (2):
- CCNT2 (cyclin T2): involved in, IEA
- MON1B (MON1 homolog B, secretory trafficking associated): involved in, IEA

Identifier: GO:0019085
Parent terms: is a viral transcription
